# Paraproteinemia

Organism: Homo sapiens
Source: Enrichr library PheWeb 2019
Set type: genes mapped to variants associated with a trait
Resource: http://pheweb.sph.umich.edu/

Genes (20):
- ANXA1 (annexin A1)
- ARHGEF12 (Rho guanine nucleotide exchange factor 12)
- CACNA1A (calcium voltage-gated channel subunit alpha1 A)
- CBLN4 (cerebellin 4 precursor)
- CDH18 (cadherin 18)
- EBF4 (EBF transcription factor 4)
- G6PC1 (glucose-6-phosphatase catalytic subunit 1)
- GDF6 (growth differentiation factor 6)
- GRID2IP (Grid2 interacting protein)
- MTMR6 (myotubularin related protein 6)
- OBP2B (odorant binding protein 2B)
- OGFRL1 (opioid growth factor receptor like 1)
- PCDH7 (protocadherin 7)
- PEX5L (peroxisomal biogenesis factor 5 like)
- RYR2 (ryanodine receptor 2)
- SDK1 (sidekick cell adhesion molecule 1)
- SUPT3H (SPT3 homolog, SAGA and STAGA complex component)
- TMEM132B (transmembrane protein 132B)
- TNIK (TRAF2 and NCK interacting kinase)
- ZNF678 (zinc finger protein 678)
